Organism: Homo sapiens
Source: miEAA, NPInter mature

microRNAs (21):
hsa-miR-212-3p, hsa-miR-449b-3p, hsa-miR-323a-3p, hsa-miR-449a, hsa-miR-376b-3p, hsa-miR-34a-3p, hsa-miR-376a-3p, hsa-miR-1207-3p, hsa-miR-182-3p, hsa-miR-412-3p, hsa-miR-585-3p, hsa-miR-138-2-3p, hsa-miR-34c-5p, hsa-miR-766-3p, hsa-miR-1976, hsa-miR-520f-3p, hsa-miR-205-3p, hsa-miR-1268a, hsa-miR-149-3p, hsa-miR-3118, hsa-miR-152-3p

microRNA set: RNF207
